# omega-hydroxyceramide biosynthetic process

Organism: Gallus gallus
Source: Gene Ontology annotations
Aspect: biological process
Evidence codes: IBA biological aspect of ancestor

The chemical reactions and pathways resulting in the formation of omega-hydroxyceramide/acylceramide.

Genes annotated directly (2):
- PNPLA1L (patatin like phospholipase domain containing 1 like): involved in, IBA
- PNPLA1 (patatin like phospholipase domain containing 1): involved in, IBA

Identifier: GO:0106342
Parent terms: is a ceramide biosynthetic process
